microRNA set: GO0031672 a band
Species: Homo sapiens
Database: miEAA, miRWalk GO mature

microRNAs (16):
hsa-miR-106b-5p, hsa-miR-122-5p, hsa-miR-181a-5p, hsa-miR-181b-5p, hsa-miR-192-5p, hsa-miR-19a-3p, hsa-miR-19b-3p, hsa-miR-215-5p, hsa-miR-23a-3p, hsa-miR-25-3p, hsa-miR-26b-5p, hsa-miR-32-5p, hsa-miR-335-5p, hsa-miR-877-3p, hsa-miR-92a-3p, hsa-miR-93-5p
